genetic disease
Rattus norvegicus, Alliance of Genome Resources disease annotations

A disease that has material basis in genetic variations in the human genome.

Identifier: DOID:630
Synonyms: genetic diseases; Genetic Disorder; genetic disorders; Hereditary Disease; Hereditary Diseases; HEREDITARY DISORDER
Parent terms: is a Congenital, Hereditary, and Neonatal Diseases and Abnormalities
Child terms with annotated genes: desquamative interstitial pneumonia (1); monogenic disease (4407); hereditary lymphedema (12); progressive familial intrahepatic cholestasis (20); chromosomal disease (319); adrenocorticotropic hormone deficiency (1); familial hypertrophic cardiomyopathy (43); polygenic disease (84); Cenani-Lenz syndactyly syndrome (1); advanced sleep phase syndrome 3 (1); frontotemporal dementia and/or amyotrophic lateral sclerosis 3 (1); frontotemporal dementia and/or amyotrophic lateral sclerosis 4 (1); atrial heart septal defect 3 (1); atrial heart septal defect 4 (1); cataract 27 (1); brachydactyly type B1 (1); brachydactyly type E1 (1); brachydactyly type B2 (1); brachydactyly type E2 (1); brachydactyly type A1C (1); brachydactyly type A1D (1); thalassemia (44); primary hypertrophic osteoarthropathy (2); Marfan syndrome (25); Kallmann syndrome (7); inherited metabolic disorder (2387); Nervous System Heredodegenerative Disorders (917); Hereditary Eye Diseases (399); Familial Hemophagocytic Lymphohistiocytoses (4); Laminopathies (19); Hereditary Neoplastic Syndromes (175); Genetic Skin Diseases (584); Dwarfism (145); Congenital Pain Insensitivity (6)
Further genes annotated only to more specific terms: 5814
Evidence codes: IEA electronic annotation

Associated genes (1):
- Cog7 (component of oligomeric golgi complex 7): implicated via orthology, IEA based on COG7 (Hsa)
